microRNA set: positive regulation of histone H3-K9 trimethylation (GO:1900114)
Species: Mus musculus
Database: miEAA, GO Annotations indirect mature

microRNAs (11):
- mmu-miR-30e-5p
- mmu-miR-136-5p
- mmu-miR-223-3p
- mmu-miR-7b-5p
- mmu-miR-132-3p
- mmu-miR-149-5p
- mmu-miR-362-5p
- mmu-miR-22-3p
- mmu-miR-181a-5p
- mmu-miR-324-3p
- mmu-miR-669f-3p
